# tapetum

Organism: Homo sapiens
Source: Harmonizome dataset TISSUES Text-mining Tissue Protein Expression Evidence Scores
Set type: tissue
Association: protein-tissue associations from automated text-mining of biomedical literature
Measurement: association by text-mining

A layer of nutritive cells that invests the sporogenous tissue in the sporangium of higher plants. (BRENDA Tissue and Enzyme Source Ontology, BTO_0001350)

Genes (82):
RPGR GUSB PRCD TAP2 CLPTM1 ATP6V0B SRPX YY2 RP2 COX11 FKBP1C FKBP1B FEV RHO API5 CFAP410 NDUFAB1 MATN3 PSPC1 VAX2 COX4I1 SIGLEC10 RLBP1 ZNF266 RPS3
DENND2B RS1 FA2H LIN7A PDHA1 LSM4 PSPH SPARC PTDSS1 RNASET2 CALR GPAM ACP3 CUL3 CHIA DNAH8 SDHC CSAD LOXL1 ACAT1 GNE ATP11A EXTL3 STX8 COASY
GZMM AGPS ME3 PHGDH ASMT CRX PSMC3 SKP1 CNTN2 HMGA1 PRSS3 CD82 FKBP1A DNTT CHKA DAO CKM CEACAM1 PNMA2 APRT SFTPB YY1 MMP11 CHRFAM7A ENO1
MFGE8 FBN1 MITF HSPA8 DCT MLANA MYB
